Organism: Mus musculus
Source: miEAA, GO Annotations indirect mature

microRNAs (1):
mmu-miR-181a-5p

microRNA set: ornithine(lysine) transaminase activity (GO:0050155)
